NSC-751382
Homo sapiens, DGIdb

Targets (17):
- TUBA3E (tubulin alpha 3e): DTC
- TUBB4B (tubulin beta 4B class IVb): DTC
- TUBA1C (tubulin alpha 1c): DTC
- TUBA3D (tubulin alpha 3d): DTC
- TUBB8 (tubulin beta 8 class VIII): DTC
- HSPB1 (heat shock protein family B (small) member 1): DTC
- TUBB3 (tubulin beta 3 class III): DTC
- TUBA3C (tubulin alpha 3c): DTC
- TUBB4A (tubulin beta 4A class IVa): DTC
- TUBA1B (tubulin alpha 1b): DTC
- TUBB1 (tubulin beta 1 class VI): DTC
- TUBB2B (tubulin beta 2B class IIb): DTC
- TUBB (tubulin beta class I): DTC
- TUBB6 (tubulin beta 6 class V): DTC
- TUBA1A (tubulin alpha 1a): DTC
- TUBA4A (tubulin alpha 4a): DTC
- TUBB2A (tubulin beta 2A class IIa): DTC
